Compound: IPSU
Species: Homo sapiens
Database: Probes & Drugs

Targets (4):
- HCRTR1 (hypocretin receptor 1): cellular pActivity 6.29
- HTR1A (5-hydroxytryptamine receptor 1A): biochemical pActivity 5.49
- HCRTR2 (hypocretin receptor 2): cellular pActivity 7.85
- TSPO (translocator protein): biochemical pActivity 6.09
